Gene list: sult2a1
Species: Homo sapiens
Database: Harmonizome dataset GeneRIF Biological Term Annotations
Description: sulfotransferase family, cytosolic, 2A, dehydroepiandrosterone (DHEA)-preferring, member 1. This gene encodes a member of the sulfotransferase family. Sulfotransferases aid in the metabolism of drugs and endogenous compounds by converting these substances into more hydrophilic water-soluble sulfate conjugates that can be easily excreted. This protein catalyzes the sulfation of steroids and bile acids in the liver and adrenal glands, and may have a role in the inherited adrenal androgen excess in women with polycystic ovary syndrome. [provided by RefSeq, Mar 2010] (NCBI Entrez Gene Database, 6822)
Set type: biological term
Association: gene-biological term associations from literature-supported statements describing functions of genes
Measurement: association by literature curation

Genes (9):
ESR1, GATA6, HSD11B1, MED1, NR5A1, RORA, RORC, STS, SULT2A1
